Set: clathrin coat assembly (GO:0048268)
Species: Caenorhabditis elegans
Database: WormEnrichr library GO Biological Process AutoRIF
Set type: genes linked to the term through PubMed papers that mention both

Genes (10):
ced-1, ced-6, chc-1, dyn-1, ehs-1, epn-1, hip-1, unc-11, unc-60, ykt-6
